# digestive system development

Organism: Sus scrofa
Source: Gene Ontology annotations
Aspect: biological process
Evidence codes: IEA electronic annotation

The process whose specific outcome is the progression of the digestive system over time, from its formation to the mature structure. The digestive system is the entire structure in which digestion takes place. Digestion is all of the physical, chemical, and biochemical processes carried out by multicellular organisms to break down ingested nutrients into components that may be easily absorbed and directed into metabolism.

Genes annotated directly (1):
- HIP1R (huntingtin interacting protein 1 related): involved in, IEA

Further genes annotated to more specific terms (43):
ARX, CBFA2T2, CCDC40, CDX1, CDX2, CDX4, CHRD, CXCL8, DACT1, DNAAF1, EDNRB, EPHB3, FOXE1, FOXF1, ID2, IL6ST, KCNQ1, KIT, NIPBL, NKX2-6, NPHP3, NPR2, PDGFRA, PERCC1, PKD1,
PKDCC, PTF1A, PTK6, RARB, RARRES2, SFRP5, SIX2, SMO, SOX10, SOX11, SOX17, SRC, STRA6, TCF21, TGFB2, TNF, WNT11, YAP1

Identifier: GO:0055123
Parent terms: is a system development; is a animal gross anatomical part developmental process
Child terms with annotated genes: exocrine pancreas development (1); digestive tract development (42)
